Gene list: spinal cord
Species: Homo sapiens
Database: Harmonizome dataset TISSUES Text-mining Tissue Protein Expression Evidence Scores
Description: The cord of nervous tissue that extends from the brain lengthwise along the back in the vertebral canal, gives off the pairs of spinal nerves, carries impulses to and from the brain, and serves as a center for initiating and coordinating many reflex acts. (BRENDA Tissue and Enzyme Source Ontology, BTO_0001279)
Set type: tissue
Association: protein-tissue associations from automated text-mining of biomedical literature
Measurement: association by text-mining

Genes (1648):
GFAP, MBP, TAC1, NGF, AIF1, BDNF, AQP4, NES, SLC1A2, FOS, MOG, IL1B, TNF, CALCA, GLUL, GDNF, RBFOX3, OLIG2, S100B, MAG, APOE, TRPV1, SLC1A3, TH, ENO2,
NPS, MAPT, FGF2, NTF3, SOD2, CHAT, GALC, IL6, ALB, CASP3, SYP, CNTF, CNP, OPRM1, EDA, MAP2, PLP1, PDYN, PRNP, RTN4, APP, ACHE, CD4, COL6A1, PTGS2,
POMC, CCL2, NPY, RICTOR, BCS1L, TACR1, P2RX7, SST, GJA1, JUN, HCRT, NGFR, DCX, GAD2, NEFH, CD68, PNOC, OLIG1, ITGAM, RTN4R, KCNJ10, IGF1, TF, MMP9, AKT1,
GAL, DECR1, SMN2, CALB1, GRM5, SHH, TGFB1, CX3CR1, KNG1, GAP43, TARDBP, TRH, CXCL10, HMOX1, CNR1, TTR, PSEN1, DNTT, SOX10, FN1, DES, TAP1, FGF1, NTS, CRH,
PENK, TSPO, NOTCH3, P2RX3, BCHE, TLR4, OMG, HTR1A, PVALB, FTH1, CREB1, SMN1, FTL, NCAN, MARCHF7, NCAM1, INS, TRPA1, TNC, NOS2, NOTCH4, CCK, STAT3, CRYAB, BAX,
NKX2-2, CST3, NOTCH1, GRIN2B, NRG1, NEFM, P2RX4, IDH1, SEMA3A, PTGDS, DNAH8, DBH, AVP, FABP7, GLB1, ASCL1, VIP, SMUG1, IFNB1, PTPRZ1, BACE1, LAMA2, CCL3, MAPK14, CCR2,
HSPA4, MTR, MAP4, TP53, CCR5, NTF4, NF1, EIF2AK3, GABBR1, ICAM1, GRIA1, SLC17A7, ATF3, SCN8A, MGAM, ASPA, IL1A, GJB6, TNR, GAD1, MTDH, NPFF, CALB2, MAPK8, SLC17A6,
GRM1, MAOB, SOD1, ADCYAP1, CX3CL1, MMP2, PSENEN, CAT, PAX6, IL10, CNTNAP1, CNTN2, CA4, CRP, ISL1, OPRL1, PCNA, GRN, GLS, SRR, GRIA4, CD79A, GLS2, PLAT, NTN1,
ARSA, VIM, TLR2, SYN1, EIF2B5, CA2, B3GAT1, MAP1B, CARD17P, OCLN, CALM1, CALM2, CALM3, P2RX2, CCL5, DARS2, SOX2, SLC6A1, GRIK1, MNX1, DNM2, FGFR1, B2M, DAG1, TNFRSF1A,
GRIN2A, GPHN, ADA, TJP1, TRPM8, UTS2, SCN10A, BCAN, LINGO1, EDN1, LEP, C9orf72, FUS, CP, VEGFA, CD44, PNPLA6, HLA-B, NDUFB11, CXCL12, QKI, EPHB3, SLC2A1, PPARG, SRC,
GJB1, CD200, ALPL, HTR3A, STAT1, CHRNA4, NFASC, ALPP, EGFR, ALPG, GRM2, EPHA4, GJC2, TNFRSF1B, ACP3, PC, CDK5, NRCAM, CDH2, CLDN5, ADCY2, CLU, FABP3, AGER, PDGFRA,
GPX1, NEFL, NF2, PNMT, TRIM37, GNRH1, MTOR, PANX1, MME, ACE, ESR1, ADORA1, EIF4G2, ABCD1, MAPK3, RELN, PARP1, DDC, TREM2, HMGB1, DBI, INA, CARTPT, NFKBIA, FAAH,
GRP, CTSB, KCNK18, NOS3, GAL3ST1, NRTN, SLC6A4, GPX4, LDLR, NFE2L2, APOD, GPX5, ENTPD5, JAK2, CSF2, FYN, EIF2B2, IL1RN, NAIP, BCL2L1, SERPINE2, PTEN, ERVW-1, TLR3, NOG,
PROM1, MAOA, GDF5, MLC1, EIF2B1, NEUROG2, SCN3A, TPPP, FKTN, MECP2, NT5E, NR3C1, AQP1, FASLG, KLK6, NPPA, CXCL13, L1CAM, CTSS, PLA2G1B, EDN3, DAO, ABCB1, TGFB2, CTSD,
COMT, PTGS1, CLDN11, NPC1, CXCR3, TIMP1, VCAN, PTN, HEXA, ERBB4, MPO, TRPC7, TMTC1, MMP3, ASIC1, PLG, CD40, NEUROD1, SLC18A3, SLC1A6, CAST, THY1, MOBP, HDAC9, GSK3B,
CFH, HES5, TYROBP, TPH1, VCAM1, DRD2, AGT, MYD88, ATXN3, CXCL1, IL2, CSTB, CD34, ADNP, GJD2, IDE, IDH2, KCNA2, HTR2C, BMP4, TFRC, CD200R1, PTGES, DLL1, P2RX1,
NRP1, TAT, CNTFR, DMD, GRIA2, TUBA1A, HIF1A, AGAP3, YWHAQ, ARTN, IDO1, SOX1, ACTG1, CSPG4, SDF4, ACTB, NOL3, JMJD6, FGFR2, IRF6, BEAN1, ITGAD, MBTPS1, CSF1R, ABAT,
EMG1, NPR1, PMP22, HGFAC, HTT, CXCL8, GUCY2C, UGT8, AR, RAC3, PEA15, PHGDH, ELAVL3, RAC1, NEUROG1, GCM1, P2RY2, CBS, POU4F1, TRPV2, TNFRSF19, SLC16A7, PAX2, SPP1, IRF1,
PTPRC, HP, SLC1A1, AFP, HPR, CHGA, TSC2, CCL4, DPYSL2, GALR2, TRPV4, ASIC3, EIF2B3, CCR3, EPOR, HSF4, TACR3, CORT, IL4, PDGFB, MMP12, IFNA1, CXCR2, RLBP1, EDNRA,
EFNB3, PSEN2, P2RY6, L2HGDH, F8, RNASEH2A, MRGPRD, PTPN11, OPRK1, HNRNPA2B1, CXCL9, TUBG1, FMR1, TXNDC9, PTCH1, SPAST, IGLL5, CCL13, CCR1, PNMA2, GSTA4, CD86, BMP2, SPTAN1, CCND1,
PRL, VSX2, LHX3, PROS1, KCNA1, DPYSL5, BECN1, SPG11, GPR17, RET, PTPRD, CASK, SEBOX, CD163, GSTA3, CXCR4, GSTA2, GSTA1, CASP8, CAV1, LYZ, ADM, PLAU, EDNRB, OLIG3,
ADORA2A, CA1, GLI1, GCM2, EZR, KCNJ12, ERBB3, GJC3, NOS1, HTRA1, GALR1, PLLP, C1QB, CAMK2G, CSPG5, PTPN12, PADI2, FGFR3, AADAT, HLA-C, IGHMBP2, TLX3, MRAP, TECTA, CRLF1,
MDK, EPO, ROBO2, MMD, TACR2, SLC7A11, GRIN2D, LGALS1, SPG7, FOSB, VGF, PLA2G4A, SLC17A8, DARS1, GOT2, MYT1, NMB, REN, PLXNA4, GRM4, IGFBP2, GSN, F2, EN1, CNTN6,
PHF1, ABCA1, FPR2, SOCS3, EGR1, FXN, PORCN, TNFSF10, FSCN1, GAPDH, CASP9, FUT4, GRM3, LGALS3, NKX6-2, GRIN3A, GCH1, C5AR1, SERPINE1, IL17A, LAP3, LGI1, CA13, TAC3, CDKN2A,
CDC42, RHO, MGMT, VWF, EPHB1, LRRK2, SLC1A5, ESR2, LMNB1, WNT3A, LTA, TIMP2, ABCA2, HK1, ARG1, LIFR, MARCKS, GCDH, SLC17A5, KCNJ16, OPALIN, VCP, GLI3, PYGL, CXCL2,
CACNA1B, SORL1, ADRA2C, DISC1, S1PR5, ID4, PYGB, C3, IL2RA, CST7, FLT1, CR1, PLA2G6, BCL2, ITGA2, LEPR, B4GALT5, PYGM, ALDH1L1, JAG1, ITGA4, S1PR1, WNT1, SLC32A1, SCN9A,
IL1R1, SIGLEC11, PSAP, ANK1, HLA-E, ANXA5, UTS2R, NPPC, CLN6, AIFM1, ELANE, ALOX5, SLC38A5, ACAN, TGFB3, MIF, IL18, SLC8A1, NLRP3, CNOT2, ID2, PTF1A, ST8SIA2, NMU, TNFSF13B,
SLC11A2, CDH4, PGF, ENO1, GHRL, HEPACAM, RPIA, CRB1, KMO, F2RL1, APOA1, IDS, SCARB1, TRNAU1AP, GLUD1, ADAM10, MAL, PPARA, GUSB, PTH, MRI1, F2R, UBB, PPP1R12A, SATB2,
TGM5, CHGB, SCARB2, PTH2, CREB3L1, SCG2, LAMB2, TLR9, SLC38A1, FOLH1, SOX9, HRAS, SMPD1, HSPD1, MPZ, NGB, BMP7, PRF1, GRIN2C, DCC, KCNJ2, UBC, LBX1, DLG4, SPARCL1,
JAK1, POMGNT1, ADK, NEO1, HSPA8, SNAP23, GAN, SACS, SORT1, PAFAH1B1, RPS27A, HSP90AA1, CKAP2, MT3, ENPP2, ERBB2, CDK4, CDH19, SIRT2, PSPN, PTGER4, PARK7, SLC8A2, SOX8, STIP1,
MC4R, TOMM40, GOT1, CDH7, THBS1, IARS1, ROBO1, HYCC1, SQSTM1, ASTN1, TYRO3, IL34, MTHFR, GRIK4, ABCC8, OSM, CD36, DPYSL3, ADRA2A, TSC1, TES, NFIX, TREX1, DNMT3B, PLA2G2A,
ITPR2, ERMN, ANK3, PVR, MET, XIAP, CYP46A1, PDE5A, AFM, CD19, MFGE8, PICALM, HEXB, ADAM17, CRHR1, CD47, TPP1, MMP1, GFRA1, PHYH, SEMA6A, MLX, GRIA3, AHSG, LCN2,
IGF2, CBL, SERPINB1, KCNJ8, CKB, KRIT1, IKBKG, NAGLU, CD40LG, HBA2, UTRN, FA2H, ATRN, NFIA, PDGFRB, GNB1L, ABCC1, SLC16A2, NDRG2, H3-3B, H3-3A, GRM7, HMGCR, RBPJ, H3-7,
HNRNPDL, GJC1, SLC6A8, GAMT, POLG, P2RY1, HCN1, ZNF804A, BDKRB1, YWHAG, NTSR1, CD6, ANGPT1, NIPA1, PAX3, KCNA6, SIRT1, PLA2G10, TRIM65, OXT, PTGIR, IGFBP6, LMX1B, IGFBP3, SNCA,
CCKBR, GBA1, NPC2, PTPA, CYSLTR2, CSF3, CD59, EIF2B4, SLC1A7, RELA, P2RY14, QDPR, EFNA5, GCLC, KAT5, EFNB2, AGRP, SLC16A1, PLXNA1, CACNA1H, ABCG2, FOXP3, CAPNS1, CSF1, HMOX2,
S100A9, NUMB, SAG, HNRNPC, PTK7, KCNK10, SLC16A3, NTSR2, ODC1, IDUA, VRK1, PISD, KIF5A, LPA, AVPR2, APLNR, GMFB, MXD4, OTX2, GSR, FGF9, METRN, GJB2, JAG2, SLC6A6,
POMT1, MBTPS2, SMAD2, CGA, PHLDB1, CCDC26, NTRK1, FAT1, FLNA, NINJ1, NTRK2, CDKN1B, RDX, CCL21, CD46, SMO, NSF, DDIT3, BCL2L11, TXN, KCNJ4, ELOVL6, IL6R, ATF4, OXTR,
SLC16A4, PPY, KCNA4, PIK3C2A, RAMP1, TLR1, EIF2S1, HBA1, QPRT, VIPR1, CASR, SERPINC1, KCNN3, LGALS4, F3, BEST1, CNR2, PAH, HTR1D, KCNJ13, SLC25A17, SLC4A10, RCVRN, HTR1B, NRN1,
IVD, AP2M1, PDE4A, MIB1, UBQLN2, SDC3, SRRM1, GRM8, CCL4L2, PAX7, NR3C2, GRIN1, HTR1F, HAAO, CLIP1, SCN11A, TRPC1, AP1M2, VSNL1, CLN3, CXCL11, CCL4L1, TNFRSF12A, CHI3L1, VAMP2,
PSMC6, HCN2, MSN, AKR1B1, IGFBP1, CTF1, ZHX2, KCNJ11, RYK, HSPA5, ALDH1A2, TRPV3, FOXN4, DRGX, RTN4RL1, CLEC3B, MRC1, CDKN1A, TERT, NRP2, CIITA, NFIC, SYNM, HSPA1A, PGRMC1,
APLP1, MAPK1, ATM, SLC29A1, KEAP1, CALCRL, EMX2, FOXP2, GCG, INSR, SCN2A, CYP2J2, DBX1, HSPB1, CHMP2B, VAMP3, SCG5, NFAT5, HAND2, DIO2, ACKR1, GYPE, ANXA1, CDK2, CADM3,
TLX1, OPTN, SCN1A, AMPH, GRIN3B, TGM2, SLC4A4, CCL20, SMPD2, PTPRB, MEA1, KCNN4, YWHAE, HBEGF, SNAP25, EMX1, RAB3A, CACNA1A, RANGRF, CD38, ACO2, KLF4, RS1, TIMP3, CASP7,
LOX, CD27, EFNB1, LYN, TMPRSS5, KIAA1549, CAPN2, IFIT1, ADSL, LDB1, MYRF, KCNK9, FZD1, RNF19A, PYY, ZFYVE26, CNTNAP2, NPAT, ALLC, ATF6, CADM1, SLC38A2, SGSH, NTM, CEBPD,
ADRB2, MCHR1, CPVL, AQP9, HSF1, HLA-DRB1, SSTR4, CAMP, SMAD3, CAMK2A, FUBP1, ICAM5, NRGN, ALS2, CNTN1, DUOX1, GLI2, CSAD, PPIF, SALL4, RPS6KB1, DCTN1, G6PD, STMN2, PTPN3,
MGLL, FGF8, GPER1, LTF, MAP6, GC, XRCC6, MLXIPL, CCN2, EN2, ATP7A, CTSA, TWNK, PTPN6, SRY, GAS6, PXN, ASIC2, IAPP, CSN1S1, IGKV1-17, GLUD2, EXTL3, RGMA, SYT1,
ALDH5A1, HOXB9, GLG1, HOXD10, UNC5A, LAMP2, ENTPD2, HVCN1, KIF1B, KCNK4, KIAA0319, PREP, CD80, DCDC2, HNRNPA1, SOCS2, LIMK1, KLK8, REST, VLDLR, BAG3, CLN5, HDAC1, CYBB, LHX1,
DRD3, HPX, ARRB1, CA14, CCL7, S1PR3, JUND, PPT1, IFT122, SEMA4D, LBR, EVX1, DHRS9, SOX14, ABCC3, RUNX1, SPG21, VEGFB, ROBO3, KCNC4, CALR, ZIC1, ASPSCR1, BIRC5, STX1A,
KCNA5, OMD, SDC2, SLC30A3, SLC22A3, TUB, CD81, CEND1, CAV2, CNST, NR1I2, NELFCD, GYPC, CCR7, ARRB2, GHRH, NOCT, NANOG, PTPRF, CPE, PRKN, UCN, PCDH11X, MRGPRX1, TLR7,
PTPRS, TMSB4X, KYNU, ALDH3A2, KCNK2, MAP1A, MAP3K5, TAMALIN, PANX2, EPHB2, OPA1, CBLIF, APCS, FOXG1, LRP2, C5, SRGAP3, LDHA, KCNQ2, FKRP, MFN2, CD5, IRF3, IL13, POU3F4,
NEUROD4, TRPC3, MRPS7, ASS1, FST, SLC4A5, SNCB, HOXB4, FIG4, PCDH11Y, KCNC1, MARCKSL1, CISH, ANG, PTS, SELE, DMRTA1, EFS, ATP11A, NOTCH2, CREBBP, DUOX2, GNA11, MMP8, IGF1R,
ITM2B, PIK3CG, HPGDS, GLRA1, RD3, SNCG, SV2A, FGD1, DCN, TBR1, SCN4A, MYOC, GRPR, VCL, MARK3, PTH2R, DNAAF4, SRGAP2, ENTPD1, RBP3, ACKR5, CD276, ARF3, AXL, BCAT1,
MMP14, PER1, CD9, MAPK9, ADAMTS3, GNA15, TRPM4, TSPAN2, IFNG, SLC15A2, SLC12A6, MDM2, SPRR1A, RB1, STAT6, ADORA3, CDH1, FKBP1A, CHRD, MGP, PICK1, VPS54, ARSH, COL4A1, DLX1,
IRF7, TAPBP, CCL11, CLDN1, COX8A, RAB31, NOTCH2NLA, DYRK1A, DICER1, AGTR1, KLK1, CD55, PPP1R3C, HOXB8, BEX3, CLEC2B, PLD1, GPR18, CMKLR2, C3AR1, RIGI, FOXP1, GPR162, EMP3, SELL,
LCK, PNMA1, GRIK5, LARS1, SOX11, POU3F2, AFG3L2, NPB, TRPM3, CYSLTR1, IGFBP5, FABP5, GALNS, SPARC, LAMP1, DPYSL4, S100A6, ATG5, TICAM2, SPTA1, NLE1, CHIT1, DBN1, PGR, CTSE,
MSI1, MEFV, ANPEP, CASP6, KLK3, SAR1A, ABCD2, MX1, CUX2, TSEN34, CCM2, CRB2, XBP1, EFNA3, POLR3A, PCSK1N, DBX2, ARSB, CLDN7, ECI1, SLC18A2, B4GALNT1, EDN2, DSCAM, BMI1,
MMUT, HAND1, ARHGEF1, KL, SEMA3F, CCKAR, ESAM, SERPINB3, ELP1, PCM1, NDRG1, ITGB1, ATXN7, UTS2B, CDKN1C, REL, ARPP21, GBX2, GLRB, RTN4RL2, KLF10, ANK2, ALDH7A1, BCAT2, CLEC10A,
HDAC2, POMT2, RAP2B, GSX2, RAB1B, ADAMTS2, CHODL, MYLK, ITGAL, FOSL1, BYSL, PKM, NMNAT1, CRMP1, FOXD3, HDC, RGMB, MYO5A, KDR, ECE2, RGS10, SSTR1, MMP7, ADRA1D, CCR6,
DAD1, LXN, VAMP1, ANXA2, ABCG4, ANKRD11, MYT1L, SPHK1, ANGPT2, CS, ABCG1, ERN1, HYOU1, HCRTR2, TAC4, HRH1, GLRA3, BIN1, DPEP1, XYLT1, IL23A, MC1R, SLC22A8, STX1B, EPHA5,
TPH2, ABCA8, SELP, ADAMTS4, CELSR3, ATP2B2, PRDX1, HSD3B1, IREB2, VAPA, NLRP1, PPP4C, ASRGL1, PON1, SLC10A1, DRAXIN, PIDD1, PNP, YY1, SOX13, SLC6A2, CRYZ, PER2, IL3, AQP5,
GPR55, C1QBP, SLC12A7, BDKRB2, RBX1, HTR5A, MAPKAPK2, CXCR6, HOXB5, MEGF10, SETD1A, GALR3, ATXN2, KYAT1, NECTIN1, GDF11, PAF1, GCLM, NTRK3, PRDM13, CRCP, SLC12A5, DSP, PRDX6, RTN3,
CCN1, CRHR2, COX5A, FGFR4, GSS, PTGES2, AQP3, CDNF, FECH, BBS2, AP1S1, SEMA6C, IVL, SSTR2, FOLR1, POU4F2, GPI, PMP2, PTBP1, SMAD4, NKX2-1, CCR8, CABIN1, UNC5C, PRDX2,
ABCD3, TPM1, MGAT4C, APOA4, THBD, GRIK3, TECR, ALG10, SOCS1, IL12B, HRH3, ADGRG1, DHFR, EPB41, CXCR1, CDH8, ABCE1, PLEKHG4, ZC3H12D, SP6, PTAFR, SERPINH1, HCN4, S100A4, EPHA3,
SCGN, ABCC4, SLCO1C1, PLD2, STIM1, SLC17A9, GPC1, TBX1, DDX54, ADO, HSP90B1, PLXNB3, AP4M1, SURF1, GDPD5, CLEC3A, CYREN, TUBB2B, DYNLT1, NPFFR2, TRAF6, KDM6B, GHSR, MPIG6B, TJP2,
TBX21, CSN3, PAM, ANXA7, DCPS, RTKN, HSD17B4, CXCL16, LSAMP, NMUR2, POLDIP3, PPARD, ATF5, FEZ1, OSMR, XPNPEP1, ID3, PFKM, FXYD1, MAL2, AP4E1, FLOT1, AMBP, OCM, NDUFAB1,
PCDH19, PRIMA1, GALP, OGDH, SEMA6D, NPHS1, EEA1, AP4B1, TCHH, IRF8, PRSS3, RGS4, SERPINA3, PLXNA3, SPOCK1, CREM, IFNA2, PDE1A, IFNGR1, CEBPB, CLIC1, NID1, PGK1, CTSC, DLD,
TSEN2, DNMT1, CKMT1B, LMX1A, KCNH6, CLCN2, MYOD1, SLC25A12, HSF2, CA3, BGLAP, BARHL1, IL1R2, SPR, MB, DAOA, TCF12, KIF1A, CCN3, FKBP4, PPP1R1B, MARK2, GSTP1
